Tricho-dento-osseous syndrome (disorder)
Homo sapiens, DisGeNET, all sources

UMLS: C0265333
Class: Disease or Syndrome

Score 0.3 or more (1):
DLX3

Score below 0.1, mostly text-mined (7):
MIR675, ABO, DLX4, ACVRL1, COL1A1, NOMO1, ODAM
